Organism: Caenorhabditis elegans
Source: WormEnrichr library Anatomic Associations WormBase 2018
Set type: genes associated with an anatomical structure

Genes (16):
- acr-16 (Acetylcholine receptor subunit alpha-type acr-16)
- ccpp-1 (Cytosolic carboxypeptidase 1)
- egl-5 (Homeobox protein egl-5)
- etr-1 (RRM domain-containing protein)
- gsa-1 (Guanine nucleotide-binding protein G(s) subunit alpha)
- itr-1 (Inositol 1,4,5-trisphosphate receptor itr-1)
- lev-11 (Levamisole resistant protein 11;Tropomyosin;Tropomyosin isoforms a/b/d/f;Tropomyosin isoforms c/e)
- plc-3 (1-phosphatidylinositol 4,5-bisphosphate phosphodiesterase gamma plc-3)
- plx-1 (Sema domain-containing protein)
- smp-1 (Sema domain-containing protein;Semaphorin-1A)
- tni-3 (Troponin I 3)
- unc-29 (Acetylcholine receptor subunit beta-type unc-29)
- unc-38 (Acetylcholine receptor subunit alpha-type unc-38)
- unc-45 (UNC-45/Cro1/She4 central domain-containing protein)
- unc-63 (Acetylcholine receptor subunit alpha-type unc-63)
- unc-7 (Innexin;Innexin unc-7)

Gene set: gubernacular muscle(WBbt:0006908)
